Coronavirus Main proteinase (CoV 1a)
Therapeutic Target Database, literature-reported target

Gene: CoV 1a
Synonyms: pp1a; Replicase polyprotein 1a; ORF1a polyprotein
Function: The papain-like proteinase (PL-PRO) is responsible for the cleavages located at the N-terminus of replicase polyprotein. In addition, PL-PRO possesses a deubiquitinating/deISGylating activity and processes both 'Lys-48'- and 'Lys-63'-linked polyubiquitin chains from cellular substrates. Antagonizes innate immune induction of type I interferon by blocking the phosphorylation, dimerization and subsequent nuclear translocation of host IRF-3.

Drugs by highest clinical status
Investigative: Sabadinine (inhibitor)
